Organism: Homo sapiens
Source: miEAA, NPInter mature

microRNAs (2):
hsa-miR-29b-2-5p, hsa-miR-29a-5p

microRNA set: RP1-59D14.5
